Organism: Homo sapiens
Source: ChEA3 tissue library, all tissues
Content: genes co-expressed with the factor in samples of this tissue

Co-expressed genes (300):
N4BP2L2, CTD-2015H6.2, TRIM73, RP11-546B8.1, IFNAR2, POU5F2, FCER1A, ACTG1P16, C2orf92, TCF23, OLA1P3, TSPAN10, LINC00674, CCDC90B, RWDD4P2, RP11-386I23.1, ZNF665, USHBP1, OPRD1, SMIM31, SUZ12P1, AC110926.4, CATSPERG, PTGES3L, DOCK8-AS1,
CCDC150, C1orf167, P2RX5-TAX1BP3, CEP83, ZDHHC15, RP11-307A17.2, PKD2L2, SLC22A25, WHAMMP3, CRX, CTD-2339M3.1, STRC, PKD1L2, RP1-97D16.1, AC005281.1, TSLIG3C, CTC-281F24.3, CTD-2290C23.1, RP11-34E5.4, CTD-2521M24.4, FAM227A, AAMDC, MTFMT, SULT6B1, ZNF506,
HCAR1, HACD4, RP11-288E14.2, FAM221A, AC072052.7, AC024592.12, PDXDC2P, AL353898.1, CYCSP55, LRMDA, TMEM192, LINC02898, ASPA, PDE6A, RP1-152L7.9, SMIM8, RP11-551L14.4, LYPD5, ZNF99, MDM4, MPV17L, AMD1P4, RPS3AP5, ZC3H6, FAAP24,
RP11-646I6.3, SKP1, AP006285.1, AP006285.2, IGSF6, LHFPL5, AC156455.2, HYPK, TMEM105, ZNF233, RP11-25H11.1, RPL7P11, YWHAQP5, FRG1CP, PCDHGA8, ZBTB8A, C2orf81, POLK, BNIP3P37, RPL3P2, STAG3L3, ANAPC15, RP11-142L4.2, CRPPA, RP11-849H4.2,
NUGGC, RP11-366L18.1, RP11-15G8.1, ZNF280D, AP4S1, HAP1, ZBTB8B, TIMM23B, F2RL3, ZNF713, TSLIG1, RP11-586D19.1, DMBT1L1, RPL6P7, CTD-2547L16.3, MCF2L2, KCNV1, OR7D2, INSL6, GTF2IRD2, ZNF716, NDUFV2P1, RP11-286N22.8, RP11-515E23.1, ZNF674,
AKR7L, FTLP6, SPATA6L, POLN, TAS2R10, RP11-420H19.3, GPR155, RP11-58E21.1, RPL5P18, CTD-2206N4.4, ZNF382, ZNF347, RRN3P1, AKR1B15, MRPS36P1, FAM177A1, EFCAB6, TMEM50B, CCDC38, LCTL, ATP6AP1L, ZCWPW2, RP1-228H13.1, ZBTB25, RP5-1000K24.2,
RP11-266L9.1, RP11-153M7.3, C6orf62, RO60, WDR97, FOXL2NB, EEF1GP3, EYS, CEP112, HTN1, RP11-1016B18.1, CABP4, GDI2P1, UPK3A, MTND4P30, RP5-859M6.1, ZNF124, FRG1DP, RP11-364M6.1, FER1L5, STMP1, PRDM5, AC016712.1, HINFP, MANSC1,
AL645728.1, MTND1P10, CA5A, CEACAM22P, OTUD6A, LRCH3, CFAP97D1, GTF2IP11, GUSBP2, RPL21P75, HTN3, RP11-383F6.1, HNRNPA1P15, PRXL2C, TOGARAM2, RP11-33B1.1, PRORSD1P, VENTXP4, ZNF442, NPM1P42, HLA-DRB7, FRG1HP, MTND5P14, PACRGL, NR1I3,
DECR1, WDR73, AL354828.2, RP11-104D3.2, DEPDC4, HNRNPCP6, MCCC1, GYG2P1, CRYZL1, KCNA7, ZNF383, TBL1XR1, MKRN9P, C4orf36, ADRA1A, CATSPER2, RNASE6, EAPP, RPL21P135, SLC60A2, GDF5-AS1, SAG, STPG1, LDHAL6CP, FOXP2,
RP11-566K19.12, KIR3DX1, TMEM266, FBXO48, RSPH3, TYW5, DLEU1, HRH4, NUDT19, CTB-134H23.3, WTIP, ZNF19, CCDC148, NPM1P23, ANKRD12, ACKR2, KCNE4, UGGT2, ABC7-42404400C24.1, ATP1A4, TPM3P8, TMEM236, RP11-644F5.10, HLA-DPB2, ZKSCAN3,
PDCD6IPP2, C5AR2, CXorf58, FLJ42102, CMC1, CHURC1-FNTB, ZNF675, SPAG16, ZNF544, ZNF891, PNLIPP1, ZNF568, MPV17, OR4A14P, RP11-588L15.1, RP11-510I21.1, RP11-169L17.3, KCNG4, RP11-680E19.1, RP11-44F14.1, CYP20A1, SLC25A21, ACTG1P9, RP1L1, ZNF843,
CTD-2542C24.2, TRA2A, ZNF470, LLPH, MCOLN3, CYP27C1, CERS5, TRMT10B, DZANK1, ASB3, CATSPERB, CTD-2518G19.1, RP11-401E5.2, NPHS1, CTC-260F20.3, FTLP10, EFCAB3, ABHD18, ZNF793, PDE6B, RPS3AP49, TMEM116, RP11-484L7.2, RP1-76C18.1, RP11-455G16.1

Transcription factor: ZNF846 (zinc finger protein 846)
